galactose metabolic process
Bos taurus, Gene Ontology annotations

The chemical reactions and pathways involving galactose, the aldohexose galacto-hexose. D-galactose is widely distributed in combined form in plants, animals and microorganisms as a constituent of oligo- and polysaccharides; it also occurs in galactolipids and as its glucoside in lactose and melibiose.

Identifier: GO:0006012
Synonyms: galactose metabolism
Parent terms: is a hexose metabolic process
Child terms with annotated genes: galactose catabolic process (7)
Aspect: biological process
Evidence codes: IBA biological aspect of ancestor; IEA electronic annotation

Genes annotated directly (1):
- GALK1 (galactokinase 1): involved in, IEA; IBA

Genes annotated directly: involved in, IEA (4):
GALM, GALT, GALK2, GALE

Further genes annotated to more specific terms (4):
LOC613282, GLB1L, GLB1L3, GLB1
